Structure: rectal gland cell
Species: Caenorhabditis elegans
Database: WormBase anatomy annotations
Identifier: WBbt:0005799
Parent terms: is a gland cell; part of rectum
Child terms with annotated genes: rect_VR (471); rect_VL (471); rect_D (883)
Further genes annotated only to more specific terms: 596

Genes expressed here (64):
- aak-2 (5'-AMP-activated protein kinase catalytic subunit alpha-2): WBPaper00044832
- abt-4 (ABC transporter domain-containing protein): WBPaper00006525 | enriched, WBPaper00065841
- akt-1 (Serine/threonine-protein kinase akt-1): WBPaper00003173
- akt-2 (Serine/threonine-protein kinase akt-2): WBPaper00003173
- ant-1.4 (ADP/ATP translocase): WBPaper00031899
- B0034.1 (Glycine rich superfamily member): enriched, WBPaper00061340 | uncertain, WBPaper00005281
- B0507.1 (EB domain-containing protein): WBPaper00033118
- cdh-4 (Cadherin-4): WBPaper00031584
- ceh-91 (Homeobox domain-containing protein): WBPaper00006525; WBPaper00029055
- cgt-1 (Ceramide glucosyltransferase 1): WBPaper00032934
- cgt-3 (Ceramide glucosyltransferase 3): WBPaper00032934
- cpr-3 (Cathepsin B-like cysteine proteinase 3): WBPaper00006525 | enriched, WBPaper00065841
- cwn-2 (Protein Wnt-2): partial, WBPaper00045644
- ddb-1 (DNA damage-binding protein 1): WBPaper00028868
- ddr-2 (Discoidin domain-containing receptor tyrosine kinase B): WBPaper00041722
- dgn-1 (Dystroglycan 1): WBPaper00040693
- djr-1.2 (Glutathione-independent glyoxalase DJR-1.2): WBPaper00041086
- dop-4 (Dopamine receptor 4): WBPaper00026646
- exc-4 (Chloride intracellular channel exc-4): WBPaper00006263
- exc-6 (Excretory canal abnormal protein 6): WBPaper00006525 | enriched, WBPaper00061340
- F01F1.15 (DUF3456 domain-containing protein): WBPaper00006525 | enriched, WBPaper00061340
- F13H10.1 (MADF domain-containing protein): WBPaper00006525 | enriched, WBPaper00061340
- gstk-1 (Glutathione S-transferase kappa 1): WBPaper00035091
- hlh-29 (BHLH domain-containing protein): WBPaper00029063
- inx-3 (Innexin-3): WBPaper00034741
- inx-7 (Innexin;Innexin-7): WBPaper00034741
- inx-9 (Innexin): WBPaper00034741
- K08D8.5 (CUB-like domain-containing protein): WBPaper00029438 | enriched, WBPaper00065841
- kin-14 (Tyrosine-protein kinase): uncertain, WBPaper00044287
- lec-11 (Galectin): WBPaper00006525 | enriched, WBPaper00061340; WBPaper00065841
- lron-8 (LRRCT domain-containing protein): WBPaper00040470
- mir-238 (ncRNA): WBPaper00066207
- mir-239.2 (ncRNA): WBPaper00066207
- nas-19 (Zinc metalloproteinase nas-19): WBPaper00035910
- nas-2 (Zinc metalloproteinase nas-2): WBPaper00035910
- nas-25 (Zinc metalloproteinase nas-25): WBPaper00035910
- nas-37 (Zinc metalloproteinase nas-37): WBPaper00024242
- nas-5 (Zinc metalloproteinase nas-5): WBPaper00035910 | enriched, WBPaper00061340; WBPaper00065841
- nfm-1 (FERM domain-containing protein): WBPaper00050480
- nhr-153 (Nuclear hormone receptor family member nhr-153): WBPaper00036257
- nhr-206 (Nuclear receptor): WBPaper00029055; WBPaper00036257
- nhr-208 (Nuclear Hormone Receptor family): WBPaper00029055; WBPaper00036257
- nhr-40 (Nuclear hormone receptor family member nhr-40): WBPaper00028428
- nlp-18 (Neuropeptide-Like Protein): WBPaper00004975
- nmy-2 (Myosin-11): WBPaper00051366
- npr-4 (G-protein coupled receptors family 1 profile domain-containing protein): WBPaper00033064
- nsy-1 (Mitogen-activated protein kinase kinase kinase nsy-1;mitogen-activated protein kinase kinase kinase): WBPaper00004669
- ocr-3 (Ion transport domain-containing protein): WBPaper00005350
- odd-2 (Protein odd-skipped-related 2): enriched, WBPaper00061340; WBPaper00065841 | uncertain, WBPaper00065912
- olrn-1 (G_PROTEIN_RECEP_F1_2 domain-containing protein): WBPaper00031175
- osm-9 (Ion transport domain-containing protein): WBPaper00002930
- paqr-3 (Progestin and AdipoQ Receptor family): WBPaper00039827
- pha-2 (Homeobox protein HEX homolog pha-2): WBPaper00024328
- pud-3 (Up-regulated in Daf-2 domain-containing protein): WBPaper00042533
- seb-3 (G_PROTEIN_RECEP_F2_4 domain-containing protein): WBPaper00041356
- smf-1 (NRAMP-like transporter smf-1): uncertain, WBPaper00035485
- snf-5 (Sodium-dependent transporter snf-5): WBPaper00042235
- srr-10 (Serpentine Receptor, class R): partial, WBPaper00050558
- srv-1 (Serpentine receptor class V-1): WBPaper00006525 | enriched, WBPaper00065841
- tat-2 (Phospholipid-transporting ATPase): WBPaper00032240; WBPaper00040902
- tat-4 (Phospholipid-transporting ATPase): WBPaper00032240 | enriched, WBPaper00061340
- trak-1 (HAP1 N-terminal domain-containing protein): WBPaper00031987
- trpa-1 (Ion transport domain-containing protein;Transient receptor potential cation channel subfamily A member 1 homolog): WBPaper00006525; WBPaper00029313
- uggt-1 (UDP-Glucose Glycoprotein glucosylTransferase): WBPaper00060116

Genes expressed here: WBPaper00006525 (166):
rer-1 ntl-2.1 nhr-17 ZC373.5 sod-4 C01G10.7 tbc-11 srab-15 C05C8.1 chil-10 rpoa-2 lbp-1 got-1.2 clec-5 cyp-37A1 grp-1 ZK792.4 Y48C3A.1 srt-36 gdh-1 abts-2 ttyh-1 bpnt-1 nhr-22 nmad-1
grl-3 pals-26 pgp-11 tkr-3 rom-1 ZC317.1 cdr-6 hum-1 dhs-9 ubc-14 rund-1 pad-2 abt-5 rpl-12 cyp-14A3 slc-5A12 cdk-12 elo-1 fmo-1 nrd-1 apb-3 ceh-81 R53.5 dct-6 toe-4
rpn-5 Y41C4A.9 Y48G10A.1 sox-3 myrf-1 exos-1 eif-2Bepsilon erm-1 gss-1 F45F2.9 ari-1.1 D2030.2 Y110A7A.9 gtl-1 dpf-5 C38H2.2 cfim-2 pld-1 cdc-25.2 ppk-2 haf-9 eif-1.A tre-3 prx-11 gpx-5
png-1 F37H8.5 rap-1 sftb-2 elo-3 mccc-1 sre-24 rege-1 gly-3 srt-20 fath-1 nas-12 R144.10 unc-122 enol-1 adah-1 C23H4.6 lin-24 ZK1127.5 map-2 acdh-11 rap-2 mai-2 Y82E9BR.14 cpt-1
F09G2.8 C15C8.7 wwp-1 vav-1 rgs-9 ttc-1 sma-10 nstp-10 dyf-5 srxa-14 Y102A11A.2 srg-8 rhr-1 R12E2.13 zipt-17 srt-68 eif-1 ipla-1 idh-1 alh-1 cct-4 C18F10.7 npp-18 F36D4.5 kin-18
R144.11 rpn-3 mig-10 cls-1 sams-5 tmem-120 mut-7 R05G6.1 alh-7 pinn-1 ceh-44 nhr-50 srb-8 ubc-1 K07B1.4 sym-4 atg-16.1 atg-4.1 rfgp-2 adt-3 mdt-15 C09E7.8 gfat-1 nath-10 ife-4
gex-5 ppk-3 rpn-9 vrk-1 F23F1.5 bath-15 flp-34 vps-8 tbh-1 srr-6 pfn-3 srw-138 dhhc-4 aat-1 Y45G12C.10 EGAP798.1

Genes expressed here: WBPaper00006525; WBPaper00038444 (4):
- emc-2 (ER membrane protein complex subunit 2)
- mlp-1 (Cysteine-rich protein 1)
- ttll-12 (Tubulin--tyrosine ligase-like protein 12)
- yop-1 (Receptor expression-enhancing protein)

Genes expressed here: WBPaper00029055 (7):
nhr-179, pos-1, ceh-87, nhr-271, nhr-231, daf-16, nhr-133

Genes expressed here: WBPaper00029438 (4):
- lys-7 (Lysozyme-like protein 7)
- abf-3 (AntiBacterial Factor related)
- dod-22 (CUB-like domain-containing protein)
- F55G11.7 (CUB-like domain-containing protein)

Genes expressed here: WBPaper00044287 (12):
- rab-39 (Ras-related protein rab-39)
- sbsp-1 (SMB domain-containing protein)
- F56A8.3 (Disease resistance R13L4/SHOC-2-like LRR domain-containing protein;uncharacterized protein)
- cri-1 (Headcase middle domain-containing protein)
- nemp-1 (Nuclear envelope integral membrane protein)
- fcho-1 (FCH domain only protein 2)
- Y105E8A.14 (E3 ubiquitin-protein ligase)
- ooc-5 (Torsin-like protein)
- sid-3 (Tyrosine-protein kinase sid-3)
- R05G6.10 (Ras-GEF domain-containing family member 1B;Ras-GEF domain-containing protein)
- K05B2.2 (RAB6-interacting golgin;Ras-associating domain-containing protein)
- cyld-1 (ubiquitinyl hydrolase 1)

Genes expressed here: WBPaper00048469 (11):
- snt-1 (C2 domain-containing protein;Synaptotagmin-1)
- ric-4 (Synaptosomal-associated protein)
- unc-11 (Phosphatidylinositol-binding clathrin assembly protein unc-11)
- snb-1 (Synaptobrevin-1)
- tbb-1 (Tubulin beta chain)
- syd-2 (Liprin-alpha)
- unc-108 (Ras-related protein Rab-2)
- unc-64 (Syntaxin-1A homolog)
- unc-31 (Calcium-dependent secretion activator)
- rgef-1 (Ras guanyl-releasing protein 3)
- nsf-1 (Vesicle-fusing ATPase)

Genes expressed here: enriched, WBPaper00061340 (238):
acl-14, amdh-1, amt-1, aqp-6, arrd-7, B0034.4, B0391.14, B0563.5, bam-2, best-15, best-9, C02F5.14, C04C3.9, C06G4.6, C07A12.18, C09G9.5, C10A4.9, C14A4.7, C17F4.11, C18B2.5, C18D4.12, C24B5.4, C27A2.12, C29G2.3, C30F8.3,
C32F10.4, C43F9.11, C49A9.5, C50B8.4, C50B8.5, cal-5, cdf-1, cest-6, clc-9, cnc-10, col-118, col-125, col-155, col-166, col-168, col-172, col-34, col-89, crp-1, cutl-16, cutl-18, cutl-22, cutl-3, cyp-33C5, D2092.8,
dbd-13, dbd-6, degt-1, dve-1, egl-17, egl-20, egl-6, elo-9, epic-1, exc-12, exc-14, F07C3.9, F07G6.8, F13D11.4, F13H10.6, F14B8.5, F14F3.4, F14F9.8, F16A11.1, F21A3.3, F22F4.4, F22F4.9, F23B2.10, F23H12.3, F25D1.8,
F28F5.4, F28F5.6, F31E9.3, F36A2.10, F38B2.6, F40A3.1, F41C3.8, F41H10.5, F43C1.5, F52E4.5, F54H5.14, F55D12.5, F56C3.8, F56C9.8, fbxa-16, fbxa-77, fbxa-89, flp-10, fos-1, fpn-1.1, fut-1, galt-1, gly-12, gmap-2, gmap-3,
gtnt-1, gtnt-40, H01M10.2, H12D21.6, H37A05.2, hhat-2, hrg-6, ilys-4, inx-10, inx-13, inx-20, irg-1, itr-1, jud-4, K02E10.6, K02G10.5, K03A11.5, K03A11.6, K03B8.6, K04A8.1, K04G2.9, K08F8.7, K08F9.3, K09H9.8, kcnl-3,
klf-2, lec-1, lec-3, lec-4, let-522, lin-48, lips-7, M176.5, mam-1, mam-4, marc-5, mlc-7, nac-2, nas-30, nex-1, nhr-117, nhr-170, nhr-212, nlp-43, nmgp-1, nrfl-1, nssp-71, osm-11, pacs-1, pal-1,
pdf-2, pes-8, pho-12, pqm-1, pqn-84, pqn-89, ptd-2, pugs-6, R03H10.7, R07B7.6, R07B7.8, R07B7.9, R07E5.4, R09H10.2, R09H10.6, R10E11.9, R10H1.1, R11H6.4, R12E2.7, skr-3, sma-5, spe-10, sqv-4, sra-35, srd-11,
srh-127, srh-39, srh-92, srj-6, srlf-1, srp-6, srt-25, srv-6, srxa-8, str-94, sur-7, T01C4.8, T02C5.1, T04F3.4, T08H10.3, T12G3.4, T19C3.2, T21D12.12, T23G5.3, T24H10.4, taf-7.1, tag-120, tag-343, tpra-1, trpl-2,
trpp-10, ttr-2, ttr-23, twk-45, ugt-24, unc-43, vab-23, vamp-8, VZK822L.2, W04E12.9, W05B10.4, W06F12.2, Y18H1A.8, Y22D7AR.6, Y32G9B.1, Y37D8A.16, Y39B6A.5, Y39E4B.5, Y42A5A.3, Y45F10A.7, Y53F4B.27, Y55F3AM.11, Y64G10A.7, Y65B4BL.6, Y71H2AM.14,
Y71H2AM.25, ZC513.2, zfh-2, ZK1010.8, ZK1290.13, ZK154.4, ZK180.6, ZK185.3, ZK265.7, ZK662.6, ZK675.4, ZK836.3, ZK899.2

Genes expressed here: enriched, WBPaper00061340; WBPaper00065841 (54):
best-17, C04C11.1, C07E3.3, C16B8.3, C18E9.9, C33H5.13, C45G9.6, C49A9.6, C49A9.9, C50B8.6, C50F4.1, C54D10.13, clc-20, cpi-1, F10C2.3, F13B6.2, F13B6.3, F13H8.3, F14B8.6, F14D2.19, F22E5.1, F22H10.3, F46G10.1, F53A9.7, F53A9.8,
F53A9.9, F54D1.6, faah-1, fbxa-5, gpa-17, ifa-4, ifc-2, itx-1, K04G11.3, lec-10, lec-8, lec-9, lys-3, nspb-1, nspb-5, nspg-1, otpl-3, pin-2, R02D5.3, rcs-1, T23F4.2, txt-9, valv-1, W02A2.9, Y46H3A.4,
Y51H4A.8, Y75B12B.3, ZC239.4, ZK353.2

Genes expressed here: enriched, WBPaper00065841 (139):
- abf-2 (Antibacterial factor-related peptide 2)
- acd-4 (DEgenerin Like)
- asp-3 (Aspartic protease 3)
- asp-8 (Peptidase A1 domain-containing protein)
- B0024.4 (CUB_2 domain-containing protein)
- B0280.6 (pseudo)
- C07A4.3 (SCP domain-containing protein)
- C08E8.4 (NADAR domain-containing protein)
- C08F11.13 (Dolichol kinase)
- C12D12.1 (IgGFc_binding domain-containing protein)
- C16D9.4 (Alpha-1,6-mannosyl-glycoprotein 2-beta-N-acetylglucosaminyltransferase)
- C18H7.11 (CUB_2 domain-containing protein)
- C25F9.11 (PH domain-containing protein)
- C32H11.3 (CUB-like domain-containing protein)
- C34H4.1 (Amine oxidase)
- C39H7.4 (MARVEL domain-containing protein)
- C49A9.4 (Cadherin domain-containing protein)
- C49C3.9 (CUB_2 domain-containing protein)
- C49G7.7 (Glycosyltransferase family 92 protein)
- C52B11.5 (NF-kappa-B inhibitor-interacting Ras-like protein 1)
- cdd-1 (Cytidine deaminase)
- cest-4 (Carboxylesterase type B domain-containing protein)
- clc-1 (Claudin)
- clc-17 (Transmembrane 9 superfamily member)
- clc-19 (Transmembrane protein 225)
- cld-9 (CUB-like domain-containing protein;CUB_2 domain-containing protein)
- clec-233 (C-type lectin domain-containing protein)
- clec-82 (C-type lectin domain-containing protein)
- clh-3 (Chloride channel protein;Chloride channel protein clh-3)
- cpt-4 (Choline/carnitine acyltransferase domain-containing protein)
- ctsa-3.1 (Serine carboxypeptidase ctsa-3.1)
- cyp-25A2 (Cytochrome P450)
- dct-17 (CUB-like domain-containing protein)
- dhs-20 (Retinol dehydrogenase 7)
- drr-1 (MARVEL domain-containing protein)
- elt-3 (Transcription factor elt-3)
- F08G2.5 (WW domain-containing protein)
- F09C8.1 (Triacylglycerol lipase)
- F11C7.6 (UPF0506 domain-containing protein;Venom protein)
- F13E9.9 (FIP (Fungus-Induced Protein) Related)
- F14B6.6 (Hexosyltransferase)
- F21G4.1 (Solute carrier organic anion transporter family member)
- F22H10.2 (VrrB protein)
- F28A12.10 (Chlorophyll a-b binding protein, chloroplastic)
- F33D11.16 (uncharacterized protein)
- F35E12.10 (CUB-like domain-containing protein)
- F35E12.6 (CUB-like domain-containing protein)
- F35E12.9 (CUB-like domain-containing protein;CUB_2 domain-containing protein)
- F39E9.1 (pseudo)
- F46B3.14 (Follistatin-like domain-containing protein)
- F46G10.4 (Fungal lipase-type domain-containing protein)
- F53A9.1 (Spore coat protein)
- F53A9.6 (Spore coat protein)
- F53B2.8 (Coiled-coil domain-containing protein 86)
- F55B11.4 (UPAR/Ly6 domain-containing protein)
- F55C12.19 (Activin_recp domain-containing protein)
- F56B6.6 (CC domain-containing protein)
- fat-6 (Delta(9)-fatty-acid desaturase fat-6)
- fbxa-105 (F-box domain-containing protein)
- fbxa-14 (F-box domain-containing protein)
- fbxa-31 (F-box domain-containing protein)
- fbxa-59 (F-box domain-containing protein)
- fbxa-60 (F-box domain-containing protein)
- fbxa-80 (F-box domain-containing protein)
- fbxa-91 (pseudo)
- grl-12 (Ground-like domain-containing protein)
- gst-22 (glutathione transferase)
- gst-23 (Glutathione S-transferase)
- gtnt-10 (Glycosyltransferase family 92 protein)
- H01G02.1 (Apple domain-containing protein)
- H20E11.1 (CUB-like domain-containing protein)
- H28G03.5 (pseudo)
- hpo-34 (Protein kinase domain-containing protein;ZM domain-containing protein)
- hpo-6 (CUB_2 domain-containing protein)
- hrg-11.3 (C-type LECtin)
- hum-8 (Myosin motor domain-containing protein)
- ifo-1 (Intermediate Filament Organize)
- igeg-2 (Ig-like domain-containing protein)
- irg-5 (CUB-like domain-containing protein)
- irg-7 (Protein irg-7)
- K08D8.12 (LITAF domain-containing protein;RNA-binding protein)
- K08D8.4 (CUB domain-containing protein)
- K08D8.6 (CUB-like domain-containing protein;CUB_2 domain-containing protein)
- K11H12.4 (CUB_2 domain-containing protein)
- kola-1 (VWFA domain-containing protein)
- kreg-1 (Protein kreg-1)
- lec-6 (Galectin)
- lec-7 (putative galaptin lec-7)
- linc-40 (ncRNA)
- linc-64 (ncRNA)
- M02H5.8 (30S ribosomal protein S15;GTP cyclohydrolase)
- M28.8 (Protein tweety homolog)
- nspe-4 (Nematode Specific Peptide family, group E)
- nspg-10 (uncharacterized protein)
- nspg-13 (DUF19 domain-containing protein)
- nspg-14 (DUF19 domain-containing protein)
- nspg-6 (DUF19 domain-containing protein)
- nspg-7.1 (DUF19 domain-containing protein)
- nspg-9 (DUF19 domain-containing protein;uncharacterized protein)
- oac-31 (Nose resistant-to-fluoxetine protein N-terminal domain-containing protein)
- paic-1 (Phosphoribosylaminoimidazole-succinocarboxamide synthase)
- pcp-4 (Prolyl Carboxy Peptidase like)
- plc-2 (Phosphoinositide phospholipase C)
- R09H10.3 (putative 5-hydroxyisourate hydrolase R09H10.3)
- sgk-1 (Serine/threonine-protein kinase sgk-1)
- snb-2 (V-SNARE coiled-coil homology domain-containing protein)
- sqst-2 (ZZ-type domain-containing protein)
- srlf-30 (SXP/RAL-2 family protein Ani s 5-like cation-binding domain-containing protein)
- T06A1.6 (pseudo)
- T07D3.4 (Nucleotidyltransferase family protein;W02B3.4-like N-terminal domain-containing protein)
- T10B10.8 (Nucleotide-diphospho-sugar transferase)
- T19D12.2 (VWFA domain-containing protein)
- T19D12.4 (VWFA domain-containing protein)
- T25D10.1 (uncharacterized protein)
- tba-7 (Tubulin alpha chain)
- tsp-1 (Tetraspanin-1)
- tsp-2 (TetraSPanin family)
- W04B5.3 (Galectin)
- Y113G7B.14 (pseudo)
- Y17G7B.23 (Activin_recp domain-containing protein;DUF281 domain-containing protein)
- Y17G7B.8 (F-box domain-containing protein)
- Y18H1A.11 (choline-phosphate cytidylyltransferase)
- Y22D7AL.15 (LITAF domain-containing protein)
- Y37H2A.14 (uncharacterized protein)
- Y38H6C.24 (Transposase)
- Y39B6A.1 (Histidine-rich glycoprotein-like)
- Y41D4B.18 (pseudo)
- Y46C8AM.1 (C-type lectin domain-containing protein)
- Y46D2A.2 (CUB_2 domain-containing protein)
- Y51H4A.24 (EGF-like domain-containing protein)
- Y51H4A.25 (EGF-like domain-containing protein)
- Y57E12AL.3 (pseudo)
- Y69A2AL.2 (Phospholipase A2)
- Y71G12B.2 (DUF38 domain-containing protein)
- Y71H2AM.12 (Ras-related protein Rab-18)
- zip-10 (Transcription factor zip-10)
- zip-12 (BZIP domain-containing protein)
- ZK1055.6 (DUF4139 domain-containing protein;Protein F37C4.5;Transposase)
- ZK795.6 (pseudo)
